# pericellular

Organism: Homo sapiens
Source: Harmonizome dataset GeneRIF Biological Term Annotations
Set type: biological term
Association: gene-biological term associations from literature-supported statements describing functions of genes
Measurement: association by literature curation

Genes (42):
- CD44 (CD44 molecule (IN blood group))
- TGFB1 (transforming growth factor beta 1)
- VWA1 (von Willebrand factor A domain containing 1)
- VCAN (versican)
- TNF (tumor necrosis factor)
- TFPI2 (tissue factor pathway inhibitor 2)
- COL6A3 (collagen type VI alpha 3 chain)
- TPI1 (triosephosphate isomerase 1)
- PLAUR (plasminogen activator, urokinase receptor)
- MRC2 (mannose receptor C-type 2)
- MMP7 (matrix metallopeptidase 7)
- SPINT1 (serine peptidase inhibitor, Kunitz type 1)
- PRDX4 (peroxiredoxin 4)
- ST14 (ST14 transmembrane serine protease matriptase)
- MPO (myeloperoxidase)
- SERPINB5 (serpin family B member 5)
- ITGA5 (integrin subunit alpha 5)
- HIF1A (hypoxia inducible factor 1 subunit alpha)
- EGFR (epidermal growth factor receptor)
- CD9 (CD9 molecule)
- MMP1 (matrix metallopeptidase 1)
- TNFRSF1A (TNF receptor superfamily member 1A)
- HSPG2 (heparan sulfate proteoglycan 2)
- MAPK1 (mitogen-activated protein kinase 1)
- C1QBP (complement C1q binding protein)
- CD151 (CD151 molecule (Raph blood group))
- ACAN (aggrecan)
- MMP14 (matrix metallopeptidase 14)
- BGN (biglycan)
- TIMP2 (TIMP metallopeptidase inhibitor 2)
- LTBP1 (latent transforming growth factor beta binding protein 1)
- LTBP2 (latent transforming growth factor beta binding protein 2)
- HGFAC (HGF activator)
- TIMP1 (TIMP metallopeptidase inhibitor 1)
- MAPK3 (mitogen-activated protein kinase 3)
- ITGB1 (integrin subunit beta 1)
- BCAR1 (BCAR1 scaffold protein, Cas family member)
- CSPG4 (chondroitin sulfate proteoglycan 4)
- FN1 (fibronectin 1)
- PLAU (plasminogen activator, urokinase)
- LRP1 (LDL receptor related protein 1)
- CAPN2 (calpain 2)
